Organism: Homo sapiens
Source: Harmonizome dataset HuGE Navigator Gene-Phenotype Associations
Set type: phenotype
Association: gene-phenotype associations by automated GWAS curation
Measurement: genetic association by text-mining

Genes (696):
SLC6A2, CCL2, TGFB3, MMP10, HLA-B, LSP1, CRP, TNFSF15, KEL, MAP3K14, HTATSF1, HUWE1, RAB6B, HIBCH, CIITA, SELP, COG2, RGP1, HTT, NUP160, TNFSF11, NKIRAS2, PDIA6, ABCB1, TTLL1,
ALKBH8, IFNGR1, STT3A, HAVCR1, CETP, SPATA31G1, DISC1, HLA-DQB1, UBQLN4, RTN2, RABEPK, MGMT, NELL1, NEUROG1, MND1, CYP2C19, ARPC1A, TLR3, ETHE1, FAM76B, ABO, CYP11B2, HP, TAX1BP1, NKX3-1,
ZMIZ1, POU1F1, NUDT1, GEMIN2, BIK, CD14, CYP2E1, CCL3L1, IL1RN, MPO, ANKK1, ITPKA, TAC1, MMP2, TNFRSF10D, TAGAP, SLC22A4, MLANA, CLN3, TET2, TLR9, ETF1, HTR5A, CYP1B1, JAZF1,
LEFTY1, CYP2A6, FGD6, ABCA1, NQO1, TAOK1, THAP3, EIF3H, DAB2IP, TMEM163, HTRA1, IRGM, HMOX1, BCL9, CLEC4M, ACE, COG3, MUTYH, COL1A1, DIMT1, ZNF791, ZNF354A, FCGR2A, OAS1, SFT2D1,
JAK1, TRAPPC8, DKK4, PTGER4, NUP85, TSPAN8, ESR1, SLC19A2, GOSR2, RUNX3, RGS4, RRP1B, BDNF, IRAK4, AHR, LCP2, CCNT1, HLA-DRB5, HLA-DPB1, IFNG, IL6R, NGLY1, ABCB4, ADAMTS9, GSTP1,
FOXO3, F5, NOTCH4, CCL11, STX8, OTUD3, NDUFB7, TFDP2, DCD, SNCA, BLOC1S5, DRD4, IRF3, PRDM14, STX1A, TOR2A, NOS2, F11, STAT1, TNF, REL, IGF2-AS, DNAL1, IL1B, NADSYN1,
SPTBN1, FABP3, DMBT1, CAV2, ECE1, KCNIP3, SMAD6, NKIRAS1, NKX2-3, NUP153, CPED1, CYBA, IDH1, RAB2A, FNTA, FCGR3B, NUP133, CTLA4, CAMK1D, RUSC2, NR3C1, ATG12, PTGS2, TGFB1, ANKRD30A,
TRIM55, DLG5, EIF4G1, SMAD1, POLR3A, MAP4, G6PD, BIRC5, C3, ECHDC1, F2, DHX33, VEGFA, SMAD3, POU2F1, GAPVD1, TFE3, APEX1, KCNK9, GSTT1, HLA-DRB1, TMTC1, TP53, PRDM7, PANK1,
AGO3, IKBKB, TAP2, GML, LAPTM5, WNT1, CCR5, HFE, NFKBIB, RAP1B, IL1A, GABRB2, WNK1, NCOR2, TNFRSF1B, ZNF512B, IGHMBP2, BMP4, FHL3, KDM7A, MED14, VPS53, NFKB1, HLA-DRB4, ZBED11,
DPM1, SMAD5, IL10, TRIM58, ANKRD6, NFKBIE, PIGH, RAB28, RNF26, VIP, INS, ERI2, CDKN2A, MOS, KAT2A, CDC123, SEC14L1, LYRM4, PLEKHA3, IKBKE, MED6, DHCR7, ANKRD9, IBD5, DEPDC5,
IL18, XKR4, LRRC8D, ATG16L1, PLOD3, NOS1AP, FCGR3A, NEDD9, HLA-DRA, COL1A2, TUBAL3, IL12B, GSTA1, RAB6C, RAD51B, HSPA5, CASP1, PTCH1, CLEC7A, SMAD4, DYSF, LTBP1, TFAP4, LTBP2, HEATR1,
MMP1, ZNF436, STXBP4, MSH3, TM9SF2, SLC6A3, PHF3, IGHV1OR21-1, CAPN6, ERBB4, TP73, MKRN2, EGFR, UMOD, SLC22A5, CD4, GCK, SOWAHA, FUT2, ERCC4, IL4, LCT, MC1R, MUC1, MCCD1,
ICAM1, MMP3, DOK6, NEK10, MLH1, MDN1, H19, TGFBR2, PKD1L2, POLR1H, PDCD1, UBQLN4P1, HCN1, KLHDC2, IL6, PRKX, IL6ST, ATG7, PIGK, IFNL3, ASXL2, BAG6, OGG1, MEF2C, BDKRB2,
AGT, CLSTN2, PECAM1, DNAJB1, CRTC2, NR0B2, LEPR, CLEC16A, CDKN2B-AS1, ZNF831, CYP1A1, KMT5B, PON1, MTRR, PIP5K1C, HLA-A, STX5, ARGLU1, SLC22A23, CYP17A1, CLNS1A, KLHL1, EXOSC5, KLKB1, RUNX1,
PNPLA3, APOBEC3A, SLC46A1, HLA-DRB3, STARD3NL, HIP1R, CCND1, TOMM70, BRCA2, ARHGAP32, CCNY, OPRM1, NUP155, MED7, APOBEC3B, TMEM132C, MGAT1, RIMS4, TRAPPC1, MID1IP1, KDM4D, ADAM10, CXCR4, HGS, C4orf33,
GC, P2RX7, UNC13A, TNFRSF10C, NOD2, ATP6V0A1, A4GALT, NIPSNAP2, THOC2, CAT, RELA, BHMT, IL1R1, FLJ46026, NUP107, VPS35, AKT1, GSTM1, CACNG1, AGBL5, XRCC1, RANBP2, DCAF1, ANG, NQO2,
TH, NUMB, IRF1, ITGAM, PIGY, PPARG, GOLPH3, FGB, TOX3, TLR5, VDR, DDX3X, ATP6V1G2, PLCE1, LSM3, MDM2, DDX53, RNF170, NFKBIA, MMP9, ZNF536, NAT1, SERPINE1, NF2, MOG,
ITGB3, DTNBP1, TNPO3, ALDH2, MSR1, LYPD4, ERCC3, FOXC2, APP, ERCC2, TP63, DRD2, LY6D, RAPGEF1, TNFRSF1A, APH1B, INTS7, MED4, TRMT5, AGAP2, POLG, HLA-C, MASP2, PTPN2, FLII,
PRKN, RPTN, SLC6A4, CCDC134, TPH1, SLC11A1, SELENOP, CYP2R1, SLC26A3, IGF2, WNT4, RSL1D1, ARMS2, AGTR1, ADM, TNFRSF10B, COX11, PRR23E, AP2M1, MED28, CYP2B6, CHRM1, TMED2, STAC2, APOE,
DAXX, ZNF365, LOC400867, FAF1, RAB6A, PAX9, TRDN, IL13, TMEM181, LTBR, TAC3, MAP3K1, MBL2, TPT1P8, HLA-DQA1, DMXL1, LTBP4, ST3GAL5, ANTXR2, IL12A, TLR2, RANBP1, MMADHC, HNRNPF, FBXW11,
FAM228B, GPC5, PADI4, PDE3B, CLDND1, CARD9, LARS1, HNF1A, TIMM8A, GCM1, ACVRL1, TNFRSF10A, MAOA, FGFR2, LST1, CYP3A4, SMIM29, SMAD2, CYP2D6, KTN1, ERP27, HLA-G, MEN1, HTR1A, ATG16L2,
WDTC1, CXADR, PDLIM5, MPHOSPH6, CFTR, GRIN1, ACKR1, USP26, PM20D1, TAP1, CCN2, CNTN5, GABARAP, NFKB2, BRINP2, CSF3R, NLRP6, PTAFR, IQUB, MR1, EGLN1, GCKR, SCFD1, PLEK, POMC,
EGF, TGFBR1, PHF12, ERCC5, MRPS30, TIMP1, FCN2, CFH, CTDP1, CCR2, H3-3A, ZNF12, NIPSNAP3B, TGFB2, ARF1, THADA, IFNAR1, SPP1, FBH1, RRAGB, HDAC9, CSPP1, COG4, PURA, ARHGEF12,
KIF3C, DDX55, PCDH11X, ITPKC, SLC4A7, TRIM5, MTTP, TIAM2, RAB1B, HBB, SSB, USP6, STAT3, LTA, NOTCH2, TNFSF10, SESTD1, ENG, SP110, FLJ90680, DDR1, CRTC3, CRIPAK, PSME2, ITGA6,
RPL32P3, TERT, NFKBIL1, CDKAL1, CASP8, ARHGEF19, CXCL12, DDX39B, RELB, PPIB, LPL, ADRB2, SPCS3, HERC2, APOBEC3G, MRTFA, BAHD1, IL23R, ZBTB2, FBXO21, HNF4A, MTR, SPATS2L, VWC2L, MTHFR,
EPS8, KIR2DL4, CD209, CMA1, COMT, KCND2, ELOA, CARD16, XPC, ZNF182, RAB32, DDOST, MSH2, TAC4, TYMS, LTB, ELP1, SCUBE1, SOCS1, SMAD7, POLR3F, ERVK-18, ANKH, EFHC2, DDX10,
NMT1, NOC3L, CCL5, RAD23B, PSCA, CYP2A13, SPAST, CXCL2, EXOSC3, KBTBD7, NOS3, LRIF1, ERAP1, MCAT, FABP2, EDNRA, PPP2R2A, GDF5, LGR5, TBKBP1, BSN, GRTP1, GSTO2, NAT2, APOA5,
IL12RB2, LNX2, EOMES, IKBKG, HTR2A, PNRC1, IER3, ADCYAP1, ZNF785, TLR4, TNR, MIF, SPTAN1, EEFSEC, HIF1A, CHGB, F13A1, KRABD5, SLC19A1, YTHDC2, PACSIN2

Gene set: Disease Susceptibility
